Organism: Homo sapiens
Source: ChEA3 tissue library, innate immunity
Content: genes co-expressed with the factor in samples of this tissue

Co-expressed genes (300):
ADD1, TCF3, ABL1, DIPK1B, TMEM8B, PTPRS, ZBTB18, PTK7, LANCL1, ZNF512B, MTA1, TNPO2, CHD3, ZFTA, TMTC4, CADM4, SDK2, SOX12, UBE2E3, PRRC2B, SLC35E2B, UBTF, YPEL1, PIP4K2B, GNB1,
ATP8A1, BCL9, CHST10, HNRNPA0, MSL1, MAGED1, DENND5B, CBX1, KLF12, OBSL1, MPRIP, KDM1A, CASTOR3P, PDXP, STK36, AFF3, ARHGAP35, ZNF334, GOLGA2P7, CSNK1E, KLHL13, FAM168A, KIF26B, AUTS2, HNRNPR,
SOX4, MEX3A, SLAIN1, B4GAT1, ZNF853, USP22, CALB2, WASF1, NUCKS1, SETBP1, SALL2, ADGRA3, RALGPS1, MAP9, AP2B1, STMN3, KDM3B, ZNF532, EIF4ENIF1, MATCAP1, PODXL2, CACNG4, DPYSL5, SBK1, DACH1,
NDRG4, NUMA1, DCTN1, PCBP2, PHF2, MCC, SEPTIN2, POU3F3, CRMP1, ZNF423, ARHGAP33, CASD1, PHF14, MCF2L, ATP1A3, LRRC4B, PLXNB1, RCOR2, GNAS, SH3BP4, ODF2, UBE2QL1, NONO, KCNQ2, FGF11,
TP53BP1, DCLK2, EXTL3, GNAO1, SMARCC2, JPH4, NFIX, ARK2C, GRIK5, TSPYL4, DACT1, SEMA4G, CLSTN1, NREP, EFNB3, NPR2, NSG2, ATXN7L3B, MAP1A, POU4F1, NAP1L5, CORO2B, ZBTB12, PLXNB3, APLP1,
MLLT11, TMEM108, NRXN2, ADGRB2, RAB3A, MOXD1, HLTF, SOX2, FNBP1L, CACNG7, TUBB2B, HMGN1, ZIC1, NKAIN1, B4GALNT4, DPYSL4, SEPTIN3, RGMB, GPC2, NCAN, SMOC1, NUDT3, IGLON5, LMX1B, GSPT2,
DNER, RAB6B, DAB2IP, MATR3, CASC3, NSD2, MAPT, ST8SIA2, ZFP90, B3GAT1, MTSS2, TFAP2B, ZNF827, SLIT1, CELSR2, LYPD1, TCAF1, CCDC184, LMTK3, ZNF512, CLIP3, SNCAIP, RAB11FIP3, IFT140, SEMA6A,
FEZ1, ADGRL1, SLC22A17, SIX2, CDK5R1, CNTFR, NLGN3, ATCAY, LLGL1, ZIC4, IPO9, TMEM132C, KIF3C, MAGED4, TMEM59L, PDZD4, PNMA8A, SEMA5B, HNRNPDL, SV2A, KCTD15, NFATC4, MARCHF4, DPP10, FAM171A1,
SYT11, RFX4, MAGEF1, LRATD1, PCDHGB6, ZNF48, SHC3, OLFM1, RP11-382A20.3, PALM, LSM14B, CTXN1, PRR36, MN1, PTPRD, SMARCA4, LRRN2, NPAS3, ABI2, ROBO1, RBFOX2, APBA2, STMN2, ASPNAT, DZIP3,
GOLGA2P10, VANGL2, PSIP1, FHL1, IGFBP2, CASK, NAP1L3, GRIA1, SCHIP1, HTATSF1, APC2, SEC61A2, ARHGEF25, IRX2, ADCYAP1, GPM6B, MAP6, RND2, IL17RD, ZNF521, SOBP, POU3F2, ADGRB3, SYT13, EN1,
PIK3R3, MAGED4B, UNC119B, KLHDC8A, ALKBH8, AGAP1, ZIC2, JAM2, TRIM67, KIF1A, TENM4, GAB1, HNRNPU, MACIR, DOK4, PCGF2, MORN4, CTNND2, ELFN2, NUDT11, NDN, MLC1, GPM6A, NYAP1, MMP15,
NMNAT2, SGCE, KIAA0408, RGS8, MAPK10, SMIM10L2A, GNAI1, BOC, SCN3B, IFT38, IRX1, FMN2, DDAH1, KIAA1549L, CNIH2, SNAP91, NTM, ANP32A, NADK2, CDH2, EBF2, NAP1L1, TAGLN3, GNG2, NR2F2

Transcription factor: PATZ1 (POZ/BTB and AT hook containing zinc finger 1)
